Structure: pm5VR
Species: Caenorhabditis elegans
Database: Alliance of Genome Resources curated wild-type expression
Description: Pharyngeal muscle cell nucleus
Identifier: WBbt:0004309
Parent terms: is a pm5 precursor

Genes expressed here (1):
- efn-2 (Ephrin RBD domain-containing protein): (Nematoda Life Stage, in situ reporter) PMID:23979582
